Organism: Homo sapiens
Source: KEA3, ARCHS4.coexp library
Content: genes co-expressed with the kinase across public RNA-seq samples

Co-expressed genes (300):
CEP55, CENPE, H2AZ1, IGF2BP1, SKA3, PCLAF, TUBB, TOPBP1, LDHB, KIF4A, BARD1, MELK, SYNCRIP, HSP90AB1, SPAG5, MTHFD2, SLC16A1, DBF4, MTHFD1, CIP2A, MND1, TOP2A, PAICS, TK1, RAD18,
ARHGAP11A, HAUS6, CSE1L, CHEK1, HJURP, E2F7, XRCC6, MSH2, NUSAP1, TRIP13, ASPM, TFAM, RFC2, PKMYT1, RRP1B, ATAD5, KPNA2, TARS1, RRM1, CDC45, SSB, NUP155, MSH6, ILF2, SHCBP1,
DARS2, CDK1, HNRNPA1, NSD2, RAN, CDKN3, TUBA1B, USP1, RAD51AP1, NUF2, RAD51, SMC1A, DEK, DSCC1, POLQ, HSPD1, LRR1, SSRP1, RFC4, E2F8, CCNF, RBM12, SMC4, CCT2, KIF18A,
MCM6, HELLS, LIN28B, RUMY2, UBA2, NEIL3, MGME1, KIF23, IPO5, CENPI, RPL4, MCM3, ERCC6L, CHAF1A, CCNE2, NPM1, DEPDC1B, TICRR, RAD54B, BRCA1, ATAD2, MAD2L1, MCMBP, VRK1, RACGAP1,
TYMS, G3BP1, GGCT, KPNB1, DSN1, CTPS1, HMGB1, CDCA3, GINS2, NOLC1, WDHD1, MCM4, HSPA8, PIMREG, TPX2, PARPBP, PCNA, CCNB2, UBE2T, HNRNPF, NUP205, BRIP1, BLM, GMPS, ETF1,
PA2G4, EXO1, KIF11, PRPF40A, BRCA2, CNOT1, TCP1, SKP2, CDCA4, BUB1, KIF2C, CKAP2, DIAPH3, CENPO, BUB1B, MCM7, FANCI, PTGES3, RCC2, WDR76, RUMY3, NCAPD3, XRCC5, FBXO5, KIFC1,
NEMP1, CKAP2L, POC1A, SMC2, MTFR2, ZWINT, MCM10, NONO, DDX21, HMMR, TMEM97, NASP, RUMY4, PLK1, AURKA, HNRNPAB, PARP1, ORC1, SERBP1, DDIAS, AHCY, CENPU, SASS6, DDX11, DESI2,
CDCA8, NRAS, CCT4, SMC3, FEN1, HASPIN, CKS1B, NUDT21, CCT7, LMNB2, CKAP5, QSER1, SAE1, GLO1, HEATR1, TCF19, JPT2, RFC3, KIF20B, RBBP8, SF3B3, PRIM1, KNTC1, CDCA2, NDC80,
PRKDC, ESPL1, IGF2BP3, FANCD2, RRM2, NCAPH, CENPN, HNRNPU, CENPF, RFC5, IQGAP3, SPDL1, DKC1, GMNN, IPO7, TTF2, DCP2, MCM5, ECT2, NAA50, DLGAP5, ABCE1, TMPO, KIF14, GINS1,
CDCA7, ANLN, AURKB, RCC1, XPO1, PRC1, KIF22, CDC20, CDC25C, RUMY1, PLK4, SUPT16H, CCT6A, ZWILCH, TIMELESS, CDC6, STIL, CCT5, SINHCAF, CBX3, CDCA7L, DHFR, DTL, RNASEH2A, DEPDC1,
SEPHS1, CDC7, NUP153, BIRC5, RAD21, CDC25A, NDC1, UNG, HNRNPC, DHX9, CCNA2, CENPH, LMNB1, DNAJC9, FOXM1, POLE, KIF20A, GTSE1, MYBL2, DHX15, CCNB1, NCAPG2, INCENP, ZNF367, E2F1,
TTK, NCAPD2, OIP5, CCT8, HMGB2, HNRNPA2B1, CKS2, RMI2, MIS18A, SRSF10, SRSF1, SGO1, CLSPN, CDCA5, DNA2, LRPPRC, PBK, NCAPG, OR5G3, CCT3, NUP50, RAD54L, LIN9, BUB3, ESCO2

Kinase: MASTL (microtubule associated serine/threonine kinase like)
